Organism: Homo sapiens
Source: Enrichr library Cancer Cell Line Encyclopedia
Set type: genes highly expressed in a cancer cell line relative to other lines
Resource: https://portals.broadinstitute.org/ccle/home

Genes (133):
- ACTC1 (actin alpha cardiac muscle 1)
- ACTG2 (actin gamma 2, smooth muscle)
- AKAP5 (A-kinase anchoring protein 5)
- AKAP6 (A-kinase anchoring protein 6)
- ALX1 (ALX homeobox 1)
- ANKRD45 (ankyrin repeat domain 45)
- ARPC5 (actin related protein 2/3 complex subunit 5)
- ARPIN (actin related protein 2/3 complex inhibitor)
- ASB2 (ankyrin repeat and SOCS box containing 2)
- BGN (biglycan)
- C1QTNF2 (C1q and TNF related 2)
- CALHM5 (calcium homeostasis modulator family member 5)
- CAPSL (calcyphosine like)
- CARMN (cardiac mesoderm enhancer-associated non-coding RNA)
- CATSPERT (catsper channel auxiliary subunit tau)
- CCDC102B (coiled-coil domain containing 102B)
- CCDC158 (coiled-coil domain containing 158)
- CCDC190 (coiled-coil domain containing 190)
- CCDC7 (coiled-coil domain containing 7)
- CHRNA9 (cholinergic receptor nicotinic alpha 9 subunit)
- CHSY3 (chondroitin sulfate synthase 3)
- CNN1 (calponin 1)
- COL14A1 (collagen type XIV alpha 1 chain)
- COL5A3 (collagen type V alpha 3 chain)
- CPA3 (carboxypeptidase A3)
- CTAGE1 (cutaneous T cell lymphoma-associated antigen 1)
- DMRTA2 (DMRT like family A2)
- DNAJB5 (DnaJ heat shock protein family (Hsp40) member B5)
- DZIP1L (DAZ interacting zinc finger protein 1 like)
- ECM2 (extracellular matrix protein 2)
- EDNRA (endothelin receptor type A)
- EGFLAM (EGF like, fibronectin type III and laminin G domains)
- EMILIN1 (elastin microfibril interfacer 1)
- EMILIN2 (elastin microfibril interfacer 2)
- ENPEP (glutamyl aminopeptidase)
- ENPP6 (ectonucleotide pyrophosphatase/phosphodiesterase 6)
- ERC1 (ELKS/RAB6-interacting/CAST family member 1)
- FBLN5 (fibulin 5)
- FGF1 (fibroblast growth factor 1)
- FGF21 (fibroblast growth factor 21)
- FGF23 (fibroblast growth factor 23)
- FMO3 (flavin containing dimethylaniline monoxygenase 3)
- FOXG1 (forkhead box G1)
- FOXS1 (forkhead box S1)
- FZD1 (frizzled class receptor 1)
- GORAB (golgin, RAB6 interacting)
- GPR135 (G protein-coupled receptor 135)
- GTF2A1 (general transcription factor IIA subunit 1)
- HECTD1 (HECT domain E3 ubiquitin protein ligase 1)
- HEY2 (hes related family bHLH transcription factor with YRPW motif 2)
- HEYL (hes related family bHLH transcription factor with YRPW motif like)
- HSPB2 (heat shock protein family B (small) member 2)
- HSPB3 (heat shock protein family B (small) member 3)
- IL33 (interleukin 33)
- IRAG1 (inositol 1,4,5-triphosphate receptor associated 1)
- ITGB1BP2 (integrin subunit beta 1 binding protein 2)
- JPH2 (junctophilin 2)
- KCNMB1 (potassium calcium-activated channel subfamily M regulatory beta subunit 1)
- KIF5B (kinesin family member 5B)
- LHX8 (LIM homeobox 8)
- LIMS2 (LIM zinc finger domain containing 2)
- LMBRD2 (LMBR1 domain containing 2)
- LMOD1 (leiomodin 1)
- LOC100292680
- LOC100499489
- LOC100506725
- LOC100506834
- LOC100507410
- LOC100509205
- LOC152742
- LOC255167
- LOC440173
- LOC643733
- LRRC15 (leucine rich repeat containing 15)
- LRRC39 (leucine rich repeat containing 39)
- MAGEA8 (MAGE family member A8)
- MAGEB1 (MAGE family member B1)
- MAP1A (microtubule associated protein 1A)
- MBNL1-AS1 (MBNL1 antisense RNA 1)
- MFAP4 (microfibril associated protein 4)
- MIR497HG (mir-497-195 cluster host gene)
- MOCS1 (molybdenum cofactor synthesis 1)
- MSC (musculin)
- MSRB2 (methionine sulfoxide reductase B2)
- MYH11 (myosin heavy chain 11)
- NFATC4 (nuclear factor of activated T cells 4)
- NPR3 (natriuretic peptide receptor 3)
- OLFM2 (olfactomedin 2)
- OLFML1 (olfactomedin like 1)
- OLFML2B (olfactomedin like 2B)
- OMD (osteomodulin)
- P4HA3 (prolyl 4-hydroxylase subunit alpha 3)
- PCDH10 (protocadherin 10)
- PCDHB13 (protocadherin beta 13)
- PCDHB17P (protocadherin beta 17 pseudogene)
- PCDHB3 (protocadherin beta 3)
- PCDHGA1 (protocadherin gamma subfamily A, 1)
- PHTF2 (putative homeodomain transcription factor 2)
- PKD1L1-AS1 (PKD1L1 antisense RNA 1)
- PLAC9 (placenta associated 9)
- PLPPR4 (phospholipid phosphatase related 4)
- POPDC1 (popeye domain cAMP effector 1)
- PPP1R12B (protein phosphatase 1 regulatory subunit 12B)
- PRRX1 (paired related homeobox 1)
- PRRX2 (paired related homeobox 2)
- PTGDR (prostaglandin D2 receptor)
- RAB18 (RAB18, member RAS oncogene family)
- RBMY2FP (RNA binding motif protein Y-linked family 2 member F, pseudogene)
- RMDN2 (regulator of microtubule dynamics 2)
- RNF115 (ring finger protein 115)
- RNF17 (ring finger protein 17)
- S100A3 (S100 calcium binding protein A3)
- SFTA1P (surfactant associated 1, lncRNA)
- SH3BGR (SH3 domain binding glutamate rich protein)
- SLMAP (sarcolemma associated protein)
- SRF (serum response factor)
- SSX1 (SSX family member 1)
- SSX3 (SSX family member 3)
- SSX5 (SSX family member 5)
- STX11 (syntaxin 11)
- TGFB3 (transforming growth factor beta 3)
- TLX3 (T cell leukemia homeobox 3)
- TRPC3 (transient receptor potential cation channel subfamily C member 3)
- TRPC4 (transient receptor potential cation channel subfamily C member 4)
- TRPC6 (transient receptor potential cation channel subfamily C member 6)
- TSEN15 (tRNA splicing endonuclease subunit 15)
- TUBA3C (tubulin alpha 3c)
- TUBG2 (tubulin gamma 2)
- WFDC1 (WAP four-disulfide core domain 1)
- ZNF385D (zinc finger protein 385D)
- ZNF438 (zinc finger protein 438)
- ZNF503-AS1 (ZNF503 antisense RNA 1)
- ZSWIM2 (zinc finger SWIM-type containing 2)

Gene set: NCIH196 LUNG
